Organism: Danio rerio
Source: Gene Ontology annotations
Aspect: molecular function
Evidence codes: IBA biological aspect of ancestor; IDA direct assay

Genes annotated directly (2):
- oprd1a (opioid receptor, delta 1a): enables, IDA PMID:18022288; IDA PMID:28284867; IBA
- oprm1 (opioid receptor, mu 1): enables, IDA PMID:28284867

GO term: G protein-coupled enkephalin receptor activity
Combining with an enkephalin, and transmitting the signal across the membrane by activating an associated G-protein. A enkephalin is a pentapeptide (Tyr-Gly-Gly-Phe-Met or Tyr-Gly-Gly-Phe-Leu) involved in regulating nociception in the body.
Identifier: GO:0038046
Parent terms: is a G protein-coupled opioid receptor activity; is a G protein-coupled peptide receptor activity
